Organism: Mus musculus
Source: MSigDB 2026.2.Mm, GO biological process

Members (80):
Abcc8, Acvr1c, Adra2a, Anxa5, Cartpt, Ccn3, Cd74, Chga, Crh, Crhbp, Crhr2, Drd2, Eny2, Epha5, Fam3d, Ffar4, Fkbp1b, Foxo1, Ghrl, Ghsr, Gnao1, Gnaz, Hadh, Hdac1, Hmgcr,
Inhbb, Irs1, Jagn1, Kalrn, Kcnb1, Kcnj11, Kcnj6, Kcnq1, Klf7, Lep, Madd, Map4k4, Midn, Mtnr1a, Mtnr1b, Mup1, Mup11, Mup2, Mup3, Mup4, Mup5, Ndufaf2, Nmu, Nmur1, Nos1,
Npff, Npy2r, Nucb2, Pde1c, Pde3b, Pde4c, Pde8b, Pfkl, Pim3, Pparg, Ppp3ca, Prkn, Psmd9, Ptger3, Ptger4, Ptpmt1, Ptpn11, Pyy, Rest, Rptor, Sirt1, Sirt4, Srebf1, Srrm3, Stxbp5l,
Sytl4, Tbc1d1, Ucp2, Uts2, Vsnl1

Gene set: GOBP_NEGATIVE_REGULATION_OF_PEPTIDE_SECRETION
negative regulation of peptide secretion
Exact source: GO:0002792
